Organism: Xenopus tropicalis
Source: Gene Ontology annotations
Aspect: molecular function
Evidence codes: IBA biological aspect of ancestor

Genes annotated directly (1):
- aoc1: enables, IBA

GO term: diamine oxidase activity
Catalysis of the reaction: a diamine + H2O + O2 = a monoamine + NH4+ + H2O2.
Identifier: GO:0052597
Synonyms: diamine:oxygen oxidoreductase (deaminating) activity
Parent terms: is a oxidoreductase activity, acting on the CH-NH2 group of donors, oxygen as acceptor
